regulation of RNA splicing
Mus musculus, Gene Ontology annotations

Any process that modulates the frequency, rate or extent of RNA splicing, the process of removing sections of the primary RNA transcript to remove sequences not present in the mature form of the RNA and joining the remaining sections to form the mature form of the RNA.

Identifier: GO:0043484
Parent terms: is a regulation of gene expression; is a regulation of primary metabolic process
Regulates: regulates RNA splicing
Child terms with annotated genes: negative regulation of RNA splicing (31); positive regulation of RNA splicing (49); regulation of mRNA splicing, via spliceosome (124)
Aspect: biological process
Evidence codes: IBA biological aspect of ancestor; IDA direct assay; IEA electronic annotation; IMP mutant phenotype; ISO sequence orthology; ISS sequence or structural similarity; NAS non-traceable author statement

Genes annotated directly (50):
- Pqbp1 (polyglutamine binding protein 1): acts upstream of or within, ISO
- Supt7l (SPT7-like, STAGA complex gamma subunit): involved in, NAS PMID:11564863
- Kat2b (K(lysine) acetyltransferase 2B): involved in, NAS PMID:11564863
- Ildr2 (immunoglobulin-like domain containing receptor 2): involved in, IMP (occurs in nucleus) PMID:28785060
- Clk3 (CDC-like kinase 3): involved in, IBA; IEA; ISO
- Cdk12 (cyclin dependent kinase 12): involved in, ISO
- Eny2 (ENY2 transcription and export complex 2 subunit): involved in, NAS PMID:11564863
- Ahnak (AHNAK nucleoprotein): involved in, IDA (has input Ahnak) PMID:21940993; IBA
- Rbm20 (RNA binding motif protein 20): involved in, IBA; ISO; IEA
- Esrp2 (epithelial splicing regulatory protein 2): involved in, ISS; IBA; IEA; ISO
- Rrp1b (ribosomal RNA processing 1B): involved in, IMP PMID:23604122
- Sf3b3 (splicing factor 3b, subunit 3): involved in, NAS PMID:11564863
- Mettl4 (methyltransferase 4, N6-adenosine): involved in, ISS; ISO
- Kat2a (K(lysine) acetyltransferase 2A): involved in, NAS PMID:11564863
- Nsrp1 (nuclear speckle regulatory protein 1): involved in, ISS
- Prx (periaxin): involved in, IDA (has input Ahnak) PMID:21940993; IBA
- Tada3 (transcriptional adaptor 3): involved in, NAS PMID:11564863
- Cdk11b (cyclin dependent kinase 11B): involved in, ISS
- Ccnl2 (cyclin L2): involved in, IEA; ISS; ISO
- Zfp326 (zinc finger protein 326): involved in, ISS; ISO
- Tra2b (transformer 2 beta): involved in, IMP (occurs in nucleus) PMID:28785060; ISO
- Snrnp70 (small nuclear ribonucleoprotein 70 (U1)): involved in, ISS; IEA; ISO
- Tada2b (transcriptional adaptor 2B): involved in, NAS PMID:11564863
- Esrp1 (epithelial splicing regulatory protein 1): involved in, IMP PMID:29107558; ISS; IBA; IEA; 1 more
- Fastk (Fas-activated serine/threonine kinase): involved in, ISO
- Taf10 (TATA-box binding protein associated factor 10): involved in, NAS PMID:11564863
- Taf6l (TATA-box binding protein associated factor 6 like): involved in, NAS PMID:11564863
- Atxn7 (ataxin 7): involved in, NAS PMID:11564863
- Mbnl3 (muscleblind like splicing factor 3): involved in, ISS; IBA; IEA; ISO
- Rbm38 (RNA binding motif protein 38): involved in, IBA; ISO
- Supt20 (SPT20 SAGA complex component): involved in, NAS PMID:11564863
- Usp22 (ubiquitin specific peptidase 22): involved in, NAS PMID:11564863
- Clk1 (CDC-like kinase 1): involved in, IBA; IEA; ISO
- Hnrnpf (heterogeneous nuclear ribonucleoprotein F): involved in, ISS; IBA; IEA; ISO
- Taf5l (TATA-box binding protein associated factor 5 like): involved in, NAS PMID:11564863
- Aff2 (AF4/FMR2 family, member 2): involved in, IDA PMID:19136466; IBA; IEA; ISO
- Ildr1 (immunoglobulin-like domain containing receptor 1): involved in, IMP (occurs in nucleus) PMID:28785060
- Clk4 (CDC like kinase 4): involved in, IBA; IEA; ISO
- Trrap (transformation/transcription domain-associated protein): involved in, NAS PMID:11564863
- Srrm4 (serine/arginine repetitive matrix 4): involved in, IDA PMID:19737518; IBA
- Sf3b5 (splicing factor 3b, subunit 5): involved in, NAS PMID:11564863
- Tada1 (transcriptional adaptor 1): involved in, NAS PMID:11564863
- Srsf1 (serine and arginine-rich splicing factor 1): involved in, IMP (occurs in nucleus) PMID:28785060; IEA
- Taf12 (TATA-box binding protein associated factor 12): involved in, NAS PMID:11564863
- Brdt (bromodomain, testis-specific): involved in, IMP PMID:22570411
- Atxn7l3 (ataxin 7-like 3): involved in, NAS PMID:11564863
- Ccnl1 (cyclin L1): involved in, IEA; ISS; ISO
- Taf9 (TATA-box binding protein associated factor 9): involved in, NAS PMID:11564863
- Celf1 (CUGBP, Elav-like family member 1): involved in, ISS; ISO
- Sgf29 (SAGA complex associated factor 29): involved in, NAS PMID:11564863

Genes annotated directly: involved in, IBA (13):
- Rbm12b2 (RNA binding motif protein 12 B2)
- Rbm12b1 (RNA binding motif protein 12 B1)
- Ahnak2 (AHNAK nucleoprotein 2)
- Hnrnph2 (heterogeneous nuclear ribonucleoprotein H2)
- Ptbp2 (polypyrimidine tract binding protein 2)
- Zc3h10 (zinc finger CCCH type containing 10)
- Zfp638 (zinc finger protein 638)
- Grsf1 (G-rich RNA sequence binding factor 1)
- Ptbp3 (polypyrimidine tract binding protein 3)
- Hnrnpl (heterogeneous nuclear ribonucleoprotein L)
- Rbm12 (RNA binding motif protein 12)
- Ptbp1 (polypyrimidine tract binding protein 1)
- Hnrnpll (heterogeneous nuclear ribonucleoprotein L-like)

Genes annotated directly: involved in, IEA (5):
Rbfox3, Rbfox1, Hnrnpk, Hnrnpa1, Rbfox2

Genes annotated directly: involved in, ISS; IBA; ISO (4):
- Clk2 (CDC-like kinase 2)
- Hnrnph1 (heterogeneous nuclear ribonucleoprotein H1)
- Mbnl1 (muscleblind like splicing regulator 1)
- Mbnl2 (muscleblind like splicing factor 2)

Genes annotated directly: involved in, IEA; ISO (7):
- Akap17a (A-kinase anchoring protein 17A)
- Ccar2 (cell cycle activator and apoptosis regulator 2)
- Fam50a (family with sequence similarity 50, member A)
- Fus (fused in sarcoma)
- Khdrbs1 (KH domain containing, RNA binding, signal transduction associated 1)
- Myod1 (myogenic differentiation 1)
- Son (Son DNA binding protein)

Complexes and other annotated entities (4):
- SAGA complex, KAT2A variant: involved in, NAS PMID:11564863
- SAGA complex, KAT2B variant: involved in, NAS PMID:11564863
- Cyclin L1-CDK11B(p110) complex: involved in, ISS
- Cyclin L2-CDK11B(p110) complex: involved in, ISS

Further genes annotated to more specific terms (116):
Rbm7 Hnrnpu Rbpms2 Pcbp4 Tmbim6 Nova1 Rbm14 Rbm39 Rbm4 Arglu1 Srsf3 Srsf6 Srsf5 Tia1 Rbm22 Rest Habp4 Srsf10 Slc38a2 Rbmxl1 Clns1a Exosc10 Gm7324 Hnrnpa2b1 Thrap3
Acin1 Smn1 Dazap1 Rps6kb1 Celf4 Upf3b Rbm47 Srsf12 Celf6 Jmjd6 Rbm8a Sfswap Setx Rbm15 Ddx17 Tial1 H1f3 U2af2 Mettl16 Rbm10 Upf3a Akt2 Angel2 Rbm42 Arb2a
Ythdc1 Sap18 C1qbp Prdx6 Fmr1 Qki Rbm15b Wdr77 Tra2a Ddx43 Nup98 Srsf2 Wtap Larp7 Pik3r1 Hmx2 Rbm11 Sap30bp Slc39a5 Rbm25 Ddx5 Rps13 Zfp64 Rbm5 Fam120a
Srrm1 Prpf19 Hspa8 Celf5 Srsf7 Celf3 Puf60 Banp Ern1 Nova2 Rbm4b Thumpd2 Hspa1a Magoh Polr2a Eif4a3 Rbm24 Khdrbs3 Ncbp1 Obi1 Rbmx Srsf9 Rnps1 Celf2 Dyrk1a
Snw1 Akr1c6 Slirp Upf1 Smu1 Prmt5 Eif1 Lmntd2 Rbpms Khdrbs2 Zbtb7a Srsf4 H1f2 Npm1 Zpr1 Prdx6b
